# sulfur amino acid metabolic process

Organism: Homo sapiens
Source: Harmonizome dataset GO Biological Process Annotations 2015
Set type: biological process

The chemical reactions and pathways involving amino acids containing sulfur, comprising cysteine, homocysteine, methionine and selenocysteine. (Gene Ontology, GO_0000096)

Genes (42):
- ADI1 (acireductone dioxygenase 1)
- AGXT (alanine--glyoxylate aminotransferase)
- AHCY (adenosylhomocysteinase)
- APIP (APAF1 interacting protein)
- BHMT (betaine--homocysteine S-methyltransferase)
- BHMT2 (betaine--homocysteine S-methyltransferase 2)
- CACNA1A (calcium voltage-gated channel subunit alpha1 A)
- CDO1 (cysteine dioxygenase type 1)
- CNDP2 (carnosine dipeptidase 2)
- CPS1 (carbamoyl-phosphate synthase 1)
- CSAD (cysteine sulfinic acid decarboxylase)
- CTH (cystathionine gamma-lyase)
- DPEP1 (dipeptidase 1)
- EIF2B1 (eukaryotic translation initiation factor 2B subunit alpha)
- EIF2B2 (eukaryotic translation initiation factor 2B subunit beta)
- EIF2B4 (eukaryotic translation initiation factor 2B subunit delta)
- ENOPH1 (enolase-phosphatase 1)
- ETHE1 (ETHE1 persulfide dioxygenase)
- GCLC (glutamate-cysteine ligase catalytic subunit)
- GCLM (glutamate-cysteine ligase modifier subunit)
- GGT1 (gamma-glutamyltransferase 1)
- GNMT (glycine N-methyltransferase)
- GOT1 (glutamic-oxaloacetic transaminase 1)
- MAT1A (methionine adenosyltransferase 1A)
- MMUT (methylmalonyl-CoA mutase)
- MRI1 (methylthioribose-1-phosphate isomerase 1)
- MSRA (methionine sulfoxide reductase A)
- MTAP (methylthioadenosine phosphorylase)
- MTHFD1 (methylenetetrahydrofolate dehydrogenase, cyclohydrolase and formyltetrahydrofolate synthetase 1)
- MTHFD2L (methylenetetrahydrofolate dehydrogenase (NADP+ dependent) 2 like)
- MTHFR (methylenetetrahydrofolate reductase)
- MTR (5-methyltetrahydrofolate-homocysteine methyltransferase)
- MTRR (5-methyltetrahydrofolate-homocysteine methyltransferase reductase)
- NFS1 (NFS1 cysteine desulfurase)
- NOX4 (NADPH oxidase 4)
- PCYOX1 (prenylcysteine oxidase 1)
- PCYOX1L (prenylcysteine oxidase 1 like)
- SLC25A10 (solute carrier family 25 member 10)
- SMS (spermine synthase)
- SQOR (sulfide quinone oxidoreductase)
- SUOX (sulfite oxidase)
- TST (thiosulfate sulfurtransferase)

Link: http://amigo.geneontology.org/amigo/term/GO:0000096
